Organism: Homo sapiens
Source: Enrichr library DepMap CRISPR GeneDependency CellLines 2023
Set type: genes whose CRISPR knockout reduces the fitness of a cancer cell line
Resource: https://depmap.org/

Genes (300):
AASDHPPT, ACOT12, ADRM1, AMY2A, ANKRD11, AQP7, ARHGAP11A, ARMC5, ARPC2, ASCC3, ASNS, ATG9A, ATP13A1, ATP5MG, ATXN10, BARD1, BBLN, BET1, BIRC6, BRAP, BRAT1, BRCA1, BRD2, BTAF1, C18ORF21,
C3orf38, C9orf78, CAND1, CAPRIN1, CBLL1, CCDC43, CCNT1, CDH2, CDK6, CENPP, CEP131, CEP55, CEP85, CEPT1, CFAP410, CHD8, CHTF18, CHTF8, CIP2A, CIT, CMIP, CNN2, COPRS, CRYGD, CTAGE9,
CUL2, CWC25, CYFIP1, DAXX, DDA1, DHX30, DIDO1, DIS3L2, DNAJB12, DNAJC13, DSCC1, E2F3, EDC4, EEFSEC, EHMT2, EIF2AK4, EIF4E2, EIF4ENIF1, ELAVL1, ELOF1, ENO1, EPG5, EPOP, FAAP100, FAAP24,
FANCM, FBLIM1, FERMT2, FGFR1, FLII, FOSL1, G6PD, GATAD2A, GCN1, GJA3, GOLGA6L6, GOLGA8N, GOLGA8R, GON4L, GOT2, GTF3C6, H2AC7, H3-3B, HBS1L, HEMK2, HNRNPA1, HNRNPA1L2, HNRNPA2B1, HNRNPH3, HSBP1,
ICE2, IDH3A, IGLON5, INTS10, INTS14, INTS15, IST1, ITGAV, ITGB5, JUN, KATNB1, KEAP1, KIF14, KIF18B, KMT5B, KPNA6, KRABD5, KRTAP5-3, LCE1B, LCMT1, LDB1, LGALS9B, LLPH, LRRC37A2, LRRC37B,
LSM12, LSM14A, LST1, LUC7L2, MAEA, MAP3K7, MAPRE1, MARCHF6, MATR3, MCMBP, MEAF6, MED10, MED25, MED7, MEIOC, MEN1, METTL15, MIDN, MIMS1, MIOS, MPRIP, MRE11, MRPL19, MRPL58, MSL1,
MYBL2, NAA35, NACC1, NASP, NCKAP1, NDUFA13, NEK1, NFRKB, NISCH, NOSIP, NPEPPS, NR2C2AP, NSMCE1, NSMCE2, NUP35, NUP58, NXT1, OR4K1, OR4N2, OR7G2, OR7G3, ORC3, OTUD5, OVGP1, PALB2,
PC, PCNP, PCNX3, PDCD5, PDCD6IP, PDCL3, PDPR, PDZK1, PFDN4, PHF12, PIK3CA, PIK3R1, PIK3R4, PKN2, PNISR, PNKP, PPME1, PPP2R2A, PPP6R3, PRDM10, PRDX2, PRKAR1A, PRKRIP1, PRPF39, PRRC2A,
PRUNE1, PSMD10, PSMG1, PSTK, PTBP1, PTK2, RAB7A, RANBP1, RASA4, RASGRP2, RB1CC1, RBM10, RBM12, RBM5, RELA, RGP1, RICTOR, RNF168, RNF31, RPP25L, RPRD1B, RRAGA, RSPH9, RSRC2, RTTN,
SCNM1, SEPHS2, SEPSECS, SETDB1, SHLD2, SINHCAF, SLC25A38, SLC2A1, SLC38A2, SLX9, SMCHD1, SNRNP48, SNRPA, SPAG5, SPTSSA, STUB1, TACC3, TADA2A, TEFM, TFAP4, THOC6, TIPARP, TIPRL, TLN1, TMX2,
TNPO1, TOX4, TPRKB, TRAF2, TRAF3, TRIP13, TRNAU1AP, TSC22D2, TSEN34, TSPYL5, TUBA1A, TUBD1, TUBE1, TUT7, TWF1, TXNDC9, TXNRD1, UBA6, UBE2H, UBE2J2, UBE2V1, UBR5, UFC1, UNC50, USE1,
UTP14A, VCL, VEZT, VPS16, VPS4B, VPS52, VPS53, VPS54, VTI1B, WAC, WASHC3, WBP1L, WDR26, WDR73, WWTR1, XCL1, YEATS2, YTHDF2, ZC3H13, ZFP36L1, ZMYND8, ZNF468, ZNF91, ZNRD2, ZRANB2

Gene set: Daoy
